# Deoxypodophyllotoxin

Organism: Homo sapiens
Source: Probes & Drugs

Targets (15):
- TUBA1A (tubulin alpha 1a): biochemical pActivity 5.62
- TUBA1B (tubulin alpha 1b): biochemical pActivity 5.62
- TUBA1C (tubulin alpha 1c): biochemical pActivity 5.62
- TUBA3C (tubulin alpha 3c): biochemical pActivity 5.62
- TUBA3E (tubulin alpha 3e): biochemical pActivity 5.62
- TUBA4A (tubulin alpha 4a): biochemical pActivity 5.62
- TUBB (tubulin beta class I): biochemical pActivity 5.62
- TUBB1 (tubulin beta 1 class VI): biochemical pActivity 5.62
- TUBB2A (tubulin beta 2A class IIa): biochemical pActivity 5.62
- TUBB2B (tubulin beta 2B class IIb): biochemical pActivity 5.62
- TUBB3 (tubulin beta 3 class III): biochemical pActivity 5.62
- TUBB4A (tubulin beta 4A class IVa): biochemical pActivity 5.62
- TUBB4B (tubulin beta 4B class IVb): biochemical pActivity 5.62
- TUBB6 (tubulin beta 6 class V): biochemical pActivity 5.62
- TUBB8 (tubulin beta 8 class VIII): biochemical pActivity 5.62
